Organism: Homo sapiens
Source: DIANA-TarBase v9

Targets supported by HITS-CLIP (275):
RBBP6, ATF1, PTP4A2, DCAF15, NISCH, ENPP2, DNAJC13, PTPRM, SUGP2, FBXW11, RAP1GAP2, GNG5, EID1, PJA2, SDCBP, DENND5B, FAM193A, NSUN2, SCD, ENSG00000284292, SMARCA5, MARCHF8, RANBP2, NADSYN1, ANTXR1,
SAMD4B, EIF3A, COG6, LRRC8D, RDH10, TLN1, PARD3, IREB2, DAZAP1, RBM28, GPATCH8, LRP1, ALB, MTHFD2, IDI1, PSMD5, FHL1, ZC3H7A, CRKL, IGF1R, EPRS1, HERC1, ATAD2B, DNAJC14, DAGLB,
TMCC1, ITGA6, PCSK1, ARHGAP35, TOPBP1, MFHAS1, ATG2B, TET3, CPD, TMPO, CHST3, XIAP, BICD1, SCG5, SH2B1, UTP18, COPB1, HNRNPLL, GOLGB1, TOMM70, PKP4, RPS15A, PON2, EDRF1, PABPC4,
SLC9A7, BOD1L1, PLD1, MTHFD1, WDR11, BUB1, SYNE2, LSM11, GPR137C, STAT3, SLC30A5, CPA2, CPT1B, CLASP2, ZMAT5, ETS2, EIF3H, HTATSF1, PDS5B, ENO1, PNRC1, XPO1, C6orf62, H3-3B, HMGCS1,
MGAT4A, SHOC2, PUS7, KIF5C, PPP1R37, POLG, AKAP1, PCNT, ENPP1, CELSR3, TSC22D2, ZFP36L2, GIGYF2, MMP1, MRGBP, GLG1, EED, NUAK2, SMARCA1, PDIA6, TMED10, VPS4B, MARCHF7, PIAS1, GOLGA4,
C5orf15, ACSL1, USO1, GLB1, TNS3, SFXN1, CARNMT1, PTPRK, WDR26, ASAP1, PER2, NIN, SPTBN1, LMTK2, RMND5A, ALDH6A1, ZMYM4, STRAP, MTCL1, TBL1XR1, MAT2A, SPECC1L-ADORA2A, IFT54, USP24, PAFAH1B1,
LPCAT1, DDX46, PRPF3, GK5, SRRM2, ITPR3, POLGARF, ZBED6, UBP1, YTHDF3, TEAD1, RIF1, GUCY1A1, KPNA6, AKIRIN1, THSD7A, RBM26, ZFX, KLHL11, ADNP, CANX, JUND, STC1, MRRF, ZNF804A,
METAP1, PPL, ENSG00000260342, BMP2, FUBP1, BCLAF1, CD151, EPHA2, DNAAF9, LLGL2, PICALM, YEATS2, YME1L1, ADIPOR1, PABPC1, RPSA, XPO6, ZNF483, PRKDC, MAML2, KLF10, SRP72, RPL22L1, PAN2, ZC3H13,
KRT7, ARHGAP11A-SCG5, ZCCHC2, SPECC1L, SIL1, BMPR2, GNAS, IFT70A, HECTD1, DSP, CD59, PTBP2, GPRC5A, NAB1, MAN1A2, TUT4, ZBTB1, ARPC1A, MTDH, VEZT, AMOTL1, ITGAV, MRPS28, MFN2, ZMYM5,
NAA16, TOP2B, BRD3, SOX6, CBX5, RBFOX2, HIPK1, CPS1, TXNIP, ATP5PO, RAP1B, TPX2, SOS1, TTK, DIAPH1, NSD1, TRIM44, ARPC5L, PIP4K2C, ENSG00000257390, PEG10, CRBN, KIF1B, OGA, STK3,
SMURF2, EXOC4, SSX2IP, RNF144B, ENSG00000276418, WEE1, PPP6R3, ZBTB7A, TMOD2, HSPH1, MARF1, KLF3, PTPMT1, NCOA3, TNIK, TEX30, ESYT1, RAB1B, THBS1, HSPA12A, GAPVD1, SPTLC2, PIEZO1, KIF3B, H1-2

Targets supported by HITS-CLIP, PAR-CLIP (4):
- JAG1 (jagged canonical Notch ligand 1)
- BAZ1A (bromodomain adjacent to zinc finger domain 1A)
- RBPJ (recombination signal binding protein for immunoglobulin kappa J region)
- TGFBR1 (transforming growth factor beta receptor 1)

Targets supported by PAR-CLIP (68):
ADCY9, ADGRL2, AKT3, ANKIB1, APEX1, ATG5, AZIN1, CAMSAP1, CAMSAP2, CLDN11, CLIC1, CNOT1, CPSF4, DDX21, DFFA, DLC1, DNAH11, EEF1A2, FLNB, FTL, FYCO1, GPATCH3, GPBP1, H4C2, HIF1AN,
HINT3, HIST1H3B, HMGXB3, ICMT, IGF2BP2, ING1, KCMF1, LRRC2, MANBA, MAP1B, MARCKS, MDN1, MED6, MOB1B, MRPL38, MT-CYB, MT-ND4, MTPN, MYH15, MYO10, NCKIPSD, NCOR1, PLEKHH1, PTBP1, QARS1,
RANBP6, RPL31, RRM1, RRP36, SEC31A, SPIN4, SRP19, TBC1D10B, TCP1, TRIM32, USP45, VBP1, WIPI2, XYLT2, YTHDF2, ZFP1, ZFP36L1, ZFP91

microRNA: hsa-miR-526b-5p
